Gene set: Rough Endoplasmic Reticulum (GO:0005791)
Species: Homo sapiens
Database: Enrichr library GO Cellular Component 2026
Set type: genes annotated to a Gene Ontology cellular component
Resource: http://www.geneontology.org/

Genes (26):
TMEM97, FKRP, SUCO, LRAT, STX17, UBA1, TMCC1, EPHA5, SEC62, RPL4, RANGRF, STAU1, MACO1, SPPL3, CA4, F12, ZC3H12A, PSEN1, LRPAP1, PTGDS, PKM, HM13, HGFAC, CKAP4, LIN28A,
RAB14
